# SUGT1P4-STRA6LP

Organism: Homo sapiens
Source: Enrichr library lncHUB lncRNA Co-Expression
Set type: genes whose expression correlates most with the named gene across public RNA-seq samples
Resource: https://amp.pharm.mssm.edu/lnchub/

Genes (100):
NPIPB5, CARD8, ZNF345, ZNF221, PCF11, BAZ2B, PKD2L2, ZNF780B, LRRC37A, ZNF852, NUTM2G, ZNF493, MGA, NKTR, CNTRL, RGL4, GOLGA8H, EBLN2, KMT2C, AGO3, SPDYE6, ZNF70, DNAH1, ARID1B, ZNF141,
PNISR, TNRC6B, ZNF782, KANSL1, HEATR5B, NPIPB8, LRRC37A2, ZNF660, MPHOSPH9, N4BP2L2, GOLGA8O, GOLGA8T, ZNF154, C6orf163, NPIPB9, GOLGA8R, TEX52, GOLGA8N, ANKAR, ARL17A, TUT4, CARF, ZNF717, ZNF506, TSSK4,
TRIM66, GOLGA8Q, HMBOX1, DDX17, MLLT10, ZNF445, KMT2D, ELF2, BTBD18, RBM5, ZNF169, ZNF546, ANKRD36, ZNF382, SPDYE21, FAM186B, ZMYM6, OGT, RSKR, ATXN3, FAM13B, INO80D, RNPC3, KMT2A, ZBTB37,
CCDC66, ZNF808, USP34, HERC1, S100PBP, SHPRH, ZNF417, SPDYE5, ATM, SMG1, ANKRD36B, C11orf65, PIKFYVE, BDP1, GOLGA8K, DMTF1, DNHD1, MON2, ARL17B, SREK1, CCDC200, NPIPB2, CENPC, NR2C2, PROX2
